microRNA set: PHB
Species: Homo sapiens
Database: miEAA, miRTarBase mature

microRNAs (4):
hsa-miR-26a-5p hsa-miR-27a-3p hsa-miR-27b-3p hsa-miR-484
